Organism: Gallus gallus
Source: Gene Ontology annotations
Aspect: cellular component
Evidence codes: IEA electronic annotation

Genes annotated directly (2):
- DGAT2 (diacylglycerol O-acyltransferase 2): located in, IEA
- PIK3R1 (phosphoinositide-3-kinase regulatory subunit 1): located in, IEA

GO term: perinuclear endoplasmic reticulum membrane
The membrane of the perinuclear endoplasmic reticulum, which is the portion of endoplasmic reticulum, the intracellular network of tubules and cisternae, that occurs near the nucleus.
Identifier: GO:1990578
Synonyms: perinuclear ER membrane
Parent terms: is a organelle membrane; part of endoplasmic reticulum membrane; part of perinuclear endoplasmic reticulum
